Osteoblasts
Mus musculus, PanglaoDB

Organ: Bone
Germ layer: Mesoderm

Canonical markers (61):
- Esr1 (estrogen receptor 1 (alpha))
- Sfrp4 (secreted frizzled-related protein 4)
- Ibsp (integrin binding sialoprotein)
- Vdr (vitamin D (1,25-dihydroxyvitamin D3) receptor)
- Cyp27b1 (cytochrome P450, family 27, subfamily b, polypeptide 1)
- Pth1r (parathyroid hormone 1 receptor)
- Npnt (nephronectin)
- Penk (preproenkephalin)
- Cxcl12 (C-X-C motif chemokine ligand 12)
- Nlrp3 (NLR family, pyrin domain containing 3)
- Olfml1 (olfactomedin-like 1)
- Ccn5 (cellular communication network factor 5)
- Lrp4 (low density lipoprotein receptor-related protein 4)
- Vcam1 (vascular cell adhesion molecule 1)
- Sp7 (Sp7 transcription factor 7)
- Tnfsf11 (tumor necrosis factor (ligand) superfamily, member 11)
- Cx3cl1 (C-X3-C motif chemokine ligand 1)
- Col11a1 (collagen, type XI, alpha 1)
- Bglap (bone gamma carboxyglutamate protein)
- Il33 (interleukin 33)
- Socs3 (suppressor of cytokine signaling 3)
- Plcd4 (phospholipase C, delta 4)
- Maged1 (MAGE family member D1)
- Fgfr1 (fibroblast growth factor receptor 1)
- Tlr5 (toll-like receptor 5)
- Mmp13 (matrix metallopeptidase 13)
- Insr (insulin receptor)
- Alpl (alkaline phosphatase, liver/bone/kidney)
- Fgfr2 (fibroblast growth factor receptor 2)
- Bglap2 (bone gamma-carboxyglutamate protein 2)
- Itga5 (integrin alpha 5 (fibronectin receptor alpha))
- Nod1 (nucleotide-binding oligomerization domain containing 1)
- F2r (coagulation factor II thrombin receptor)
- Phex (phosphate regulating endopeptidase homolog, X-linked)
- Cd44 (CD44 antigen)
- Fas (Fas cell surface death receptor)
- P2rx4 (purinergic receptor P2X, ligand-gated ion channel 4)
- Col1a1 (collagen, type I, alpha 1)
- Foxo1 (forkhead box O1)
- Hif1a (hypoxia inducible factor 1, alpha subunit)
- P2rx5 (purinergic receptor P2X, ligand-gated ion channel, 5)
- Slc6a6 (solute carrier family 6 (neurotransmitter transporter, taurine), member 6)
- Itga2 (integrin alpha 2)
- Calb1 (calbindin 1)
- Lrp5 (low density lipoprotein receptor-related protein 5)
- Postn (periostin, osteoblast specific factor)
- Pard6g (par-6 family cell polarity regulator gamma)
- Ephb4 (Eph receptor B4)
- Wnt5a (WNT family member 5A)
- Col11a2 (collagen, type XI, alpha 2)
- Efnb2 (ephrin B2)
- Spp1 (secreted phosphoprotein 1)
- Col12a1 (collagen, type XII, alpha 1)
- Runx2 (runt related transcription factor 2)
- C5ar1 (complement component 5a receptor 1)
- Gper1 (G protein-coupled estrogen receptor 1)
- Nf2 (neurofibromin 2)
- Egfl6 (EGF-like-domain, multiple 6)
- Nod2 (nucleotide-binding oligomerization domain containing 2)
- Ccl11 (C-C motif chemokine ligand 11)
- Thy1 (thymus cell antigen 1, theta)

Other markers (2):
Olfml2b, Bmp1
